GO term: centrosome duplication
Species: Drosophila melanogaster
Database: Gene Ontology annotations
Description: The replication of a centrosome, a structure comprised of a pair of centrioles and peri-centriolar material from which a microtubule spindle apparatus is organized.
Identifier: GO:0051298
Synonyms: centrosome replication
Parent terms: is a cell cycle process; part of centrosome cycle
Child terms with annotated genes: centriole replication (27)
Aspect: biological process
Evidence codes: IBA biological aspect of ancestor; IEA electronic annotation; IMP mutant phenotype; ISS sequence or structural similarity

Genes annotated directly (12):
- asp (abnormal spindle): involved in, IMP PMID:31284878
- CG3437 (uncharacterized protein): involved in, IBA
- Cp110 (Centriolar coiled coil protein 110kDa): involved in, IEA
- dgt6 (dim gamma-tubulin 6): involved in, IMP PMID:31284878
- Invadolysin (invadolysin): involved in, IMP PMID:15557119
- Klp10A (Kinesin-like protein at 10A): involved in, IMP PMID:31284878
- mora (morgana): involved in, IMP PMID:20230755; IBA
- msps (mini spindles): involved in, IBA
- nudE (nudE): involved in, ISS
- Patronin (patronin): involved in, IMP PMID:31284878
- Sas-6 (Spindle assembly abnormal 6): involved in, ISS
- SkpA (SKP1-related A): involved in, IMP PMID:12730292

Further genes annotated to more specific terms (25):
- Cam (Calmodulin)
- Rcd1 (Reduction in Cnn dots 1)
- CG13526 (uncharacterized protein)
- CG31802 (uncharacterized protein)
- mts (microtubule star)
- Rcd2 (Reduction in Cnn dots 2)
- Cep97 (Centrosomal protein 97kDa)
- Sas-4 (Spindle assembly abnormal 4)
- Myb (Myb oncogene-like)
- stg (string)
- asl (asterless)
- SAK (Sak kinase)
- Cep135 (Centrosomal protein 135kDa)
- CG17493 (uncharacterized protein)
- CG10137 (uncharacterized protein)
- Rcd5 (Reduction in Cnn dots 5)
- Cnb (Centrobin)
- cnn (centrosomin)
- Pp2A-29B (Protein phosphatase 2A at 29B)
- ana2 (anastral spindle 2)
- CCT6 (Chaperonin containing TCP1 subunit 6)
- ana3 (anastral spindle 3)
- Rcd4 (Reduction in Cnn dots 4)
- ana1 (anastral spindle 1)
- emb (embargoed)
